Organism: Mus musculus
Source: Gene Ontology annotations
Aspect: molecular function
Evidence codes: IBA biological aspect of ancestor; IDA direct assay; IEA electronic annotation; IPI physical interaction; ISO sequence orthology; ISS sequence or structural similarity

Genes annotated directly (14):
- Pafah1b1 (platelet-activating factor acetylhydrolase, isoform 1b, subunit 1): enables, ISO; IEA
- Htt (huntingtin): enables, ISO; IEA
- Mcrs1 (microspherule protein 1): enables, ISS; ISO
- Hook3 (hook microtubule tethering protein 3): enables, ISS; IEA; ISO
- Dynll1: enables, IPI with Dync1i1 (has input Dync1i1) PMID:11148215; IBA
- Dnaaf5 (dynein, axonemal assembly factor 5): enables, IBA; IEA; ISO
- Bicd1 (BICD cargo adaptor 1): enables, IBA; ISO
- Dnaaf6rt (dynein axonemal assembly factor 6, retrotransposed): enables, ISS; IBA; ISO
- Trim58 (tripartite motif-containing 58): enables, IDA PMID:25241935
- Frrs1l (ferric-chelate reductase 1 like): enables, IPI with Dync1i1 (has input Dync1i1) PMID:29276473
- Dynlt2b: enables, IBA; IEA
- Dnaaf6 (dynein axonemal assembly factor 6): enables, ISO
- Sptbn5 (spectrin beta, non-erythrocytic 5): enables, IEA; ISO PMID:23704327
- Ran (RAN, member RAS oncogene family): enables, ISO

Genes annotated directly: enables, IEA; IBA (18):
Dnah1, Dnah10, Dnah11, Dnah12, Dnah14, Dnah17, Dnah2, Dnah3, Dnah5, Dnah6, Dnah7a, Dnah7b, Dnah7c, Dnah8, Dnah9, Dnhd1, Dync1h1, Dync2h1

Genes annotated directly: enables, IBA (8):
Dynlt2a1, Dynll2, Dynlt1b, Dynlt5, Dynlt3, Dynlrb1, Dynlrb2, Dynlt4

GO term: dynein intermediate chain binding
Binding to an intermediate chain of the dynein complex.
Identifier: GO:0045505
Parent terms: is a protein binding
